Organism: Homo sapiens
Source: miEAA, miRPathDB Reactome mature

microRNAs (36):
hsa-miR-1276, hsa-miR-1287-5p, hsa-miR-1293, hsa-miR-1296-3p, hsa-miR-138-5p, hsa-miR-146a-3p, hsa-miR-192-5p, hsa-miR-193b-3p, hsa-miR-2115-5p, hsa-miR-215-5p, hsa-miR-24-3p, hsa-miR-299-5p, hsa-miR-324-5p, hsa-miR-34a-5p, hsa-miR-3940-5p, hsa-miR-4304, hsa-miR-4321, hsa-miR-4481, hsa-miR-4483, hsa-miR-4507, hsa-miR-4745-5p, hsa-miR-4766-5p, hsa-miR-544b, hsa-miR-550b-2-5p, hsa-miR-5693,
hsa-miR-615-3p, hsa-miR-652-3p, hsa-miR-653-5p, hsa-miR-6748-5p, hsa-miR-6770-3p, hsa-miR-6802-5p, hsa-miR-6822-3p, hsa-miR-6839-3p, hsa-miR-760, hsa-miR-766-3p, hsa-miR-8057

microRNA set: Homology Directed Repair
